# GARP complex binding

Organism: Canis lupus familiaris
Source: Gene Ontology annotations
Aspect: molecular function
Evidence codes: IEA electronic annotation

Binding to a GARP complex.

Genes annotated directly (1):
- BLTP3B (bridge-like lipid transfer protein family member 3B): enables, IEA

Identifier: GO:0062069
Parent terms: is a protein-containing complex binding
